acetyl-CoA transmembrane transporter activity
Canis lupus familiaris, Gene Ontology annotations

Enables the transfer of acetyl-CoA from one side of a membrane to the other. Acetyl-CoA is a derivative of coenzyme A in which the sulfhydryl group is acetylated; it is a metabolite derived from several pathways (e.g. glycolysis, fatty acid oxidation, amino-acid catabolism) and is further metabolized by the tricarboxylic acid cycle. It is a key intermediate in lipid and terpenoid biosynthesis.

Identifier: GO:0008521
Parent terms: is a organophosphate ester transmembrane transporter activity; is a nucleobase-containing compound transmembrane transporter activity; is a sulfur compound transmembrane transporter activity
Aspect: molecular function
Evidence codes: IBA biological aspect of ancestor; IEA electronic annotation

Genes annotated directly (2):
- SLC25A47 (solute carrier family 25 member 47): enables, IEA
- SLC33A1 (solute carrier family 33 member 1): enables, IEA; IBA
